# morin

Organism: Homo sapiens
Source: DSigDB
Evidence: ChEMBL activity

Targets (14):
- EHMT2 (euchromatic histone lysine methyltransferase 2): Potency 39810.7 nM
- MCL1 (MCL1 apoptosis regulator, BCL2 family member): IC50 2988.26 nM
- APEX1 (apurinic/apyrimidinic endodeoxyribonuclease 1): Potency 5011.9 nM
- RECQL (RecQ like helicase): Potency 15848.9 nM; Potency 7079.5 nM
- POLB (DNA polymerase beta): Potency 562.3 nM; Potency 4466.8 nM
- CBX1 (chromobox 1): Potency 39810.7 nM
- MPHOSPH8 (M-phase phosphoprotein 8): Potency 39810.7 nM
- MAPT (microtubule associated protein tau): Potency 12589.3 nM; Potency 15848.9 nM; Potency 28183.8 nM
- GAA (alpha glucosidase): Potency 3162.3 nM
- FEN1 (flap structure-specific endonuclease 1): Potency 2377.8 nM
- BAZ2B (bromodomain adjacent to zinc finger domain 2B): Potency 50118.7 nM
- HSD17B10 (hydroxysteroid 17-beta dehydrogenase 10): Potency 10000.0 nM; Potency 12589.3 nM
- CYP2C9 (cytochrome P450 family 2 subfamily C member 9): Potency 10000.0 nM
- KDM4E (lysine demethylase 4E): Potency 25118.9 nM
